GO term: regulation of multicellular organism growth
Species: Danio rerio
Database: Gene Ontology annotations
Description: Any process that modulates the frequency, rate or extent of growth of the body of an organism so that it reaches its usual body size.
Identifier: GO:0040014
Synonyms: regulation of body growth; regulation of body size
Parent terms: is a regulation of developmental growth; is a regulation of multicellular organismal process
Regulates: regulates multicellular organism growth
Aspect: biological process
Evidence codes: IEA electronic annotation; IGI genetic interaction; IMP mutant phenotype

Genes annotated directly (4):
- fto (FTO alpha-ketoglutarate dependent dioxygenase): involved in, IEA
- kmt5b (lysine methyltransferase 5B): acts upstream of or within, IGI with ZFIN:ZDB-MRPHLNO-120424-3, ZFIN:ZDB-MRPHLNO-120424-4 PMID:22398447
- orc1 (origin recognition complex, subunit 1): acts upstream of or within, IMP PMID:22398447
- kmt5c (lysine methyltransferase 5C): acts upstream of or within, IGI with ZFIN:ZDB-MRPHLNO-120424-3, ZFIN:ZDB-MRPHLNO-120424-4 PMID:22398447
